Transcription factor: PBX4 (PBX homeobox 4)
Species: Homo sapiens
Database: ChEA3 tissue library, lung
Content: genes co-expressed with the factor in samples of this tissue

Co-expressed genes (300):
BATF, ITPRIPL1, RORA, CCSER2, CYTIP, PPP1R16B, SMAP2, PTGER4, SYTL3, SIAH2, PPP3CC, TSC22D3, RASGRP1, IL12RB2, PRDM1, NLRP6, CD28, FOXO1, CTLA4, STK17A, LPAR2, LRRC8C, ORAI1, RHBDD2, ZFP36L2,
UBC, CCNH, GNA13, NSMCE3, TRAJ28, P2RY10, PITPNC1, AC125232.1, HECA, CD40LG, CDC14A, ITPKB, PHF1, PIK3IP1, ZNF394, CDC42SE2, CD5, ZNF831, BTG1, NPM1P26, ZC3HAV1, DEDD2, DNAJB1, RHOH, RUNX3,
HERPUD2, KCNA3, LINC02694, DUSP10, FYN, SUPV3L1, ADORA2A, CD6, SIK3, ARID5A, RCAN3, SLAMF1, TOMM20P2, RP11-887P2.3, DUSP2, ELF1, SNAI3, CREM, PLCL2, CCR8, HNRNPLL, TRAV8-2, TNFRSF1B, ITK, FBXL14,
TRAJ16, ZNF821, RP11-61L23.2, CTC-412M14.5, RP11-651P23.4, SAP30, KLHL28, ICOS, TRAJ40, STAT5B, GFI1, LY9, RPL18AP3, SH2D2A, CD96, CORO7, RSBN1, IL21R, NR3C1, MTFP1, SLC7A5P2, ISG20, ARL4C, HABP4, DPRXP3,
BORCS5, CRTAM, CCR6, CDR2, ADA, RELB, TERF2IP, ACAP1, RPL29P14, TNIP2, GABPB1, ALKBH5, MPZL3, MXI1, UHRF2, TRAJ7, ITM2A, PIK3R1, STAT5A, KIF21B, TRAT1, BCL2L11, FKBP11, GALM, RNF166,
PNRC1, GATA3, TRAJ11, TNFSF8, LTA, TNFAIP3, CYLD, PRKCQ, SLC7A5P1, KRT18P7, PIM3, LEF1, IL7R, CXCR4, SARAF, TRAV8-4, ZC3H12D, UGP2, ERN1, RGS1, IKZF1, TBX19, ABHD17A, TRAJ21, DDX24,
HSPA1A, KLF6, SOCS1, TSPYL2, CD7, MSL2, SKAP1, MGAT4A, PEBP1P3, FGFR1OP2, NCK2, HMGB2, NFATC2, CNOT6L, RP11-23J18.1, CHST7, PRKCH, NCR3, CAMK4, PDCL3, TBX21, BRD1, AL513412.1, GPR171, FNBP1,
BTG3, DEF6, LIME1, PPP1R2C, TRAV1-2, TRAJ25, ZNF410, RAB8B, RASSF5, TRAV2, GPBP1, PDCD1, RLF, WTAP, CYTH1, FAM107B, RP11-75L1.2, PDE4A, TAP1, LAG3, TRAJ38, CEP85L, C21orf91, RASSF1, PTGES3P2,
GNG2, EVI2A, IPCEF1, RPS6P25, MATK, JMJD6, NIBAN1, PDE4B, H2AC25, MAP4K1, SLC25A38, TIFA, MCOLN2, DPRXP1, NOD2, TBC1D10A, BMAL1, NELL2, HSPA6, KMT2E, CREBRF, RPL34P6, FAS, ARF6, ZFYVE28,
STK4, R3HDM4, RP11-43D4.2, LCP1, SPSB3, MVB12B, LEPROTL1, CERK, ARHGDIB, SP140, TRAJ13, ANKRD37, DENND1C, KLRC3, TOPORS, INPP5D, RAB39B, ELL, PRKX, CRLF3, PAXX, SLC2A3, PTPN22, IRF4, TRAJ52,
NAA16, PIM1, TRBV20-1, EDARADD, LAX1, RP11-572P18.1, ZNF296, HBP1, RP11-277P12.6, RNF10, SLC71A1, TRAJ1, GS1-124K5.12, C9orf78, NFKB1, TRBV7-2, TRAV4, CXCR6, MYO1G, C2orf69, IQGAP2, SESN1, IL10RA, OPTN, HLA-C,
JAKMIP1, CDC42P6, S1PR4, TRAJ55, ADGRE5, ZHX2, DOK2, B4GALT3, ELMO2, GYPC, KLHL21, CD3E, HLA-H, RNF38, RNF113A, SH3TC1, MBOAT4, KLRB1, CNBP, ADPRM, CBLB, TRGV10, BRD9P2, CRKL, IL2RG
